Gene class: Secreted - unknown location
Species: Homo sapiens
Database: Human Protein Atlas

Genes (116):
DPP7 FGFR3 PGRMC1 UTS2B BMP5 BPIFB4 ENPP1 C2orf66 PDCD1LG2 MS4A13 OOSP4B VASN RAET1G PLAC9 PODNL1 TCF4 PGRMC2 FGFR2 TLL2 THNSL2 METTL24 PCDHA10 EDA AEBP1 ADAM9
ERBB3 TNFRSF25 CXADR SBSN PLA2G2C PNLIPRP3 OOSP3 VSTM4 GFOD1 SPINK14 PTPRR CRISPLD1 ISLR EPCIP THSD4 ITGBL1 OLFML2B VWDE ENDOD1 VWCE PRSS48 RNASE10 VWC2L SRPX PTX4
THEM6 PLA2G2E CES4A CELA1 S100B R3HDML CDCP2 PRSS8 FAM180A RGMA PRSS12 TWSG1 PTPRS CFC1 CPXM2 C1QTNF8 PKD2 ACP7 C1QTNF9B RNPEP ENPP3 SSC4D CRHR2 SCGB1C1 PSAPL1
IFNL4 VSTM2L SPINK6 CER1 OLFML1 TUFT1 IGSF10 OOSP4A VWA7 TREML4 LY9 PDGFRL ADGRF1 OAF HHLA1 PAPLN ST8SIA4 CCER2 GLB1L LY6G5C OLFML2A CFC1B NRN1L ST8SIA2 POLGARF
C15orf61 PVR IGFL4 EGFL8 ENSG00000267335 EGFLAM DIPK2B GASK1A PCDHA1 DHRS4L2 DHRS13 PKD1 GLTPD2 CD274 LDLRAD2 PAMR1
